# streptococcal meningitis

Organism: Homo sapiens
Source: Harmonizome dataset DISEASES Text-mining Gene-Disease Association Evidence Scores
Set type: disease
Association: gene-disease associations from automated text-mining of biomedical literature
Measurement: association by text-mining

Genes (11):
HTRA3 NEUROD1 CACNA1B SRR SPEG CFP NOD2 ADA TNF NOS1 MAPT
